arrhythmogenic right ventricular dysplasia 9
Rattus norvegicus, Rat Genome Database disease ontology annotations

An arrhythmogenic right ventricular dysplasia that has material basis in heterozygous mutations in the PKP2 gene on chromosome 12p11.

Identifier: DOID:0110077
Synonyms: arrhythmogenic right ventricular cardiomyopathy 9; arrhythmogenic right ventricular cardiomyopathy, type 9; ARVC9; ARVD9; familial arrhythmogenic right ventricular dysplasia 9
Parent terms: is a arrhythmogenic right ventricular cardiomyopathy; is a autosomal dominant disease
Evidence codes: ISO sequence orthology

Genes annotated directly (9):
- Obscn (obscurin, cytoskeletal calmodulin and titin-interacting RhoGEF): ISO from ClinVar PMID:25741868
- Ppp1r3a (protein phosphatase 1, regulatory subunit 3A): ISO from ClinVar PMID:25741868
- Dsp (desmoplakin): ISO from ClinVar PMID:20716751; ISO from ClinVar PMID:25741868
- Lmna (lamin A/C): ISO from ClinVar PMID:25741868
- Dsg2 (desmoglein 2): ISO from ClinVar PMID:16199547
- Pkp2 (plakophilin 2): ISO from CTD; ISO from OMIM; ISO from ClinVar PMID:15489853
- Dsc2 (desmocollin 2): ISO from ClinVar
- Ryr2 (ryanodine receptor 2): ISO from ClinVar PMID:25741868
- Des (desmin): ISO from ClinVar PMID:25741868
